Organism: Xenopus tropicalis
Source: Gene Ontology annotations
Aspect: biological process
Evidence codes: IEA electronic annotation

Genes annotated directly (2):
- ptk2 (protein tyrosine kinase 2): acts upstream of or within, IEA
- ptk2b (protein tyrosine kinase 2 beta): acts upstream of or within, IEA

GO term: signal complex assembly
The aggregation, arrangement and bonding together of a set of components to form a complex capable of relaying a signal within a cell.
Identifier: GO:0007172
Synonyms: signal complex formation
Parent terms: is a regulation of signal transduction; is a protein-containing complex assembly
